Set: HEC251 ENDOMETRIUM TenPx23
Species: Homo sapiens
Database: Enrichr library CCLE Proteomics 2020
Set type: proteins with high abundance in a cell line or tissue by mass spectrometry
Resource: https://portals.broadinstitute.org/ccle

Genes (744):
AAAS, AARS2, AASDH, AATF, ABCA10, ABCC5, ABHD10, ACSM3, ACTA2, ACTB, ACTBL2, ACTL8, ACTN3, ACTN4, ADAM10, ADAM17, ADGRA3, ADGRL2, ADGRL3, ADIPOR2, ADPGK, AFDN, AGGF1, AGRN, AIFM1,
AKAP19, AKAP4, ALCAM, ALDH18A1, ALDH6A1, ALPL, ALX1, AMIGO2, AMOTL2, ANKRD2, ANKRD46, ANXA9, APC2, APLP2, APOA4, APOH, APOL1, APP, AQR, ARG2, ARHGAP29, ARHGEF16, ARID4B, ARSK, ARVCF,
ASH1L, ATF7IP, ATP13A3, ATP1B3, ATP5F1A, ATP5F1B, ATP5ME, ATP5PO, ATPAF1, B3GALNT2, B3GNT3, B4GALT1, B4GALT3, B9D1, BANP, BCAP31, BCCIP, BCL2L1, BCL2L12, BET1L, BMP4, BMPR2, BMS1, BOP1, BPIFB2,
BRDT, BRI3BP, BRMS1, BSG, BSPRY, C11orf52, C16orf54, C1RL, C6orf132, CAMK2D, CASP8AP2, CCDC120, CCDC154, CCDC175, CCDC47, CCDC51, CCDC66, CCDC8, CCDC90B, CCN1, CCN2, CCNL1, CCNYL1, CD151, CD276,
CD46, CD83, CDC40, CDC50A, CDH6, CDK11A, CDK11B, CDK5RAP3, CEACAM7, CEBPZ, CELF1, CELSR2, CELSR3, CEMIP2, CENPH, CENPK, CGN, CHCHD6, CHERP, CHST3, CHTOP, CLDN7, CLGN, CLIC3, CLP1,
CLPB, CLPX, CLSTN1, CMTM4, CMTM6, CNNM3, COL18A1, COL19A1, COL4A2, COL4A5, COQ10A, COX11, COX18, COX6A1, COX7A2, COX7B, COX7C, CPNE5, CRCP, CRYBG2, CTAGE1, CTAGE15, CTBP2, CTNNA1, CTNNB1,
CTNND1, CUX1, CX3CL1, CXCL1, CYB5A, DAG1, DBN1, DBT, DDX10, DDX18, DDX23, DDX39B, DDX5, DDX52, DGUOK, DIABLO, DLST, DLX2, DMD, DNAJB11, DNAJC10, DNAJC11, DNAJC16, DRC10, DUS2,
EAF2, ECE1, ECSIT, EED, EFTUD2, EIF2AK3, EIF4A3, ELAVL1, ELFN2, ELMOD2, EMC2, EMC3, EMC8, EMC9, ENDOG, ENPP4, EPCAM, EPHA1, EPHB2, EPHB4, EPN2, EPN3, ERBIN, ERICH5, ERLIN1,
ERP44, ERVMER34-1, ESPN, ESRRA, EXOSC1, EXOSC2, EXOSC3, EXOSC4, EXOSC5, EXOSC7, EXOSC8, EXOSC9, EZR, F11R, FAF2, FAHD1, FAM162A, FAM193A, FAM241B, FAM3A, FANCB, FARP1, FASTKD2, FASTKD5, FAT2,
FBN2, FBXO11, FEM1A, FH, FNDC3A, FNDC3B, FOLR1, FOXRED1, FRMPD3, FRY, FSTL3, FUNDC2, FXR1, FYTTD1, GAR1, GATB, GCDH, GDA, GET1, GFM1, GFM2, GID4, GLDC, GLE1, GLS,
GLUD1, GLUD2, GLYR1, GOLGB1, GOT2, GPATCH4, GPD2, GPT2, GRAMD2B, GREB1, GRSF1, GTF2H1, GTF2H2, GTF2H5, GTF2IRD1, GXYLT1, HAPLN3, HCCS, HDAC2, HDAC3, HERPUD1, HES1, HGFAC, HMGCL, HMOX1,
HNRNPC, HNRNPH3, HNRNPM, HOMER1, HSP90B1, HSPA13, HSPA5, HSPD1, HSPG2, HYLS1, HYOU1, IGF1R, IGF2BP3, IGFBP3, IGSF8, IL27RA, ILF2, IMMT, INA, INO80D, ISY1, ITGA3, ITGAV, ITGB6, ITGB8,
JAG1, JMJD8, JPH1, JSRP1, KAT2B, KCTD10, KCTD13, KCTD17, KDELR3, KIZ, KLHL26, KLK6, KLRG2, KNG1, L1CAM, L2HGDH, LAD1, LAMA3, LAMB2, LAMB3, LAMC2, LAMTOR2, LAS1L, LDLR, LGR4,
LLGL2, LMAN1, LMLN, LMNB1, LRATD2, LRIG2, LRP6, LRP8, LRRC1, LRRC75A, LRTM3, LSG1, LSR, LTF, LYPD1, LYRM2, LYRM9, LZTS2, LZTS3, MACF1, MAD1L1, MAGOHB, MAGT1, MAK16, MAN2A2,
MATR3, MBIP, MCCC1, MCCC2, MCU, MDGA1, MECOM, MECR, MED20, MED25, MED31, MED4, MED6, MEGF8, MET, MGAT5, MGRN1, MIA2, MIA3, MICB, MICOS13, MIER1, MINDY2, MISP, MIX23,
MMP13, MOCS1, MORC2, MOSPD3, MPHOSPH10, MPO, MRPL1, MRPS10, MRPS15, MRPS27, MSANTD4, MT-CO2, MTARC1, MTHFD1L, MTHFD2, MTX2, MTX3, MYEF2, MYH3, MYO7B, NAT14, NBPF1, NCBP2, NCOR1, NDUFA10,
NDUFAF1, NDUFAF8, NDUFS1, NDUFV1, NECTIN3, NEGR1, NEK1, NIP7, NIPSNAP1, NKAPD1, NLGN2, NOC2L, NOC3L, NOC4L, NOCT, NOLC1, NOMO2, NOP53, NOP9, NOTCH1, NOTCH3, NPM1, NPM3, NPR1, NRCAM,
NRIP1, NSA2, NSDHL, NSMCE4A, NUCB1, NUCLEOLIN, NUDT21, NUP133, NUP210, NUP35, NUP37, NUP42, NUP54, NUP58, NUP88, NUP93, NUP98, NXT1, OCC1, OCIAD2, ODR4, OGDHL, OPA1, OPHN1, P3H2,
P4HA1, PACC1, PADI1, PALB2, PALM3, PALS1, PARD3, PARD3B, PARD6A, PARD6B, PARN, PARS2, PAX8, PCGF6, PDE6C, PDIA4, PDIA5, PDIA6, PDK1, PDP2, PELP1, PET117, PEX14, PGAM5, PGK2,
PGRMC1, PGRMC2, PHB1, PIGX, PIP5K1A, PIP5K1C, PITRM1, PIWIL2, PKP2, PKP4, PLCH1, PLEC, PLEKHA7, PLS1, PLXNB1, PLXND1, PMPCA, PMPCB, PNMA1, PNN, PNPT1, PODXL2, POLDIP2, POLR1C, POLR2D,
POLR2E, POLR2G, POLR2H, POLR2L, POLR3F, POR, POTEF, PPIC, PPP1CA, PPP1CB, PPP1CC, PPP1R16A, PPP1R27, PPP1R9A, PPP2R3C, PRDM11, PRELID3B, PRPF19, PRPF31, PRPF4, PRPF40A, PRRG1, PRSS12, PSAP, PSEN1,
PSG3, PSMB5, PSPC1, PTBP2, PTK7, PTPRB, PTPRJ, PUF60, PVR, PYCR2, QPCT, QRSL1, RAB11FIP2, RAB11FIP4, RAB18, RAB29, RAB34, RABGAP1L, RABL3, RAD50, RALBP1, RANBP17, RAP2C, RASSF7, RBBP5,
RBM4, RBM45, RBM47, RBM6, RBP4, RCN1, REEP2, REEP5, RELT, RETN, REV1, RFC4, RHOD, RIOX2, RLBP1, RNF185, ROR1, ROR2, RPN1, RRAS2, RRS1, RSF1, RSL24D1, RTN3, RTN4,
RUVBL2, S100A14, S100A16, S100A5, SAP30BP, SCAF8, SCAMP1, SCD5, SDC2, SDC4, SDF2, SEC62, SEH1L, SELENOK, SELENOT, SEMA4D, SEMA7A, SF3A1, SF3A3, SF3B3, SGSH, SHMT2, SHROOM2, SHROOM3, SIL1,
SIPA1L3, SLC12A5, SLC12A7, SLC16A1, SLC1A5, SLC25A4, SLC29A2, SLC2A1, SLC34A2, SLC35A3, SLC35F2, SLC38A1, SLC39A10, SLC39A14, SLC39A6, SLC4A7, SLC60A2, SLC66A2, SLC67A2, SLMAP, SMC6, SMIM20, SMPD4, SMPDL3B, SNRNP40,
SNTB1, SOD3, SORCS1, SOX17, SPINT1, SPON1, SPOP, SPTY2D1, SRFBP1, SRPRB, SSR4, STIM1, STON2, STX3, STXBP2, SUMF1, SUPT5H, SUPT6H, SUPT7L, SYCP1, TAMM41, TARDBP, TBL3, TCTN1, TCTN2,
TENM2, TENM3, TEX10, TFPI2, TFR2, TFRC, TGFBR2, THADA, THBS1, THBS2, TICAM2, TIMM17A, TIMM22, TIMM23, TINAGL1, TJP1, TJP3, TLE1, TM2D3, TMED5, TMED9, TMEM165, TMEM245, TMEM258, TMEM33,
TMEM41B, TMEM68, TMOD1, TMPPE, TMPRSS4, TMX3, TNFRSF10B, TOMM22, TOMM40, TOMM70, TOR1A, TOR1AIP2, TOX4, TPR, TRA2A, TRAF4, TRANK1, TRAP1, TRHDE, TRIM41, TRMT10C, TRMT13, TRMT61B, TRPC4AP, TRUB2,
TSFM, TSPAN14, TSPAN15, TSPYL1, TTC19, TUFM, TUSC2, TXNL4A, TYRO3, TYW1, U2AF1, UBIAD1, ULBP3, UQCC6, UTP3, UXS1, VANGL1, VDAC1, VDAC2, VDAC3, VLDLR, WDR12, WDR18, WDR20, WDR43,
WDR48, WDR82, WNT7A, WTIP, XIRP2, XPNPEP3, YBEY, YEATS2, YES1, YIPF5, YLPM1, YTHDC1, ZBTB2, ZBTB21, ZC3H10, ZFHX4, ZNF148, ZNF548, ZNF692
